factor VII deficiency
Homo sapiens, GenCC gene-disease validity submissions

Identifier: MONDO:0002244

Genes (1):
- F7 (coagulation factor VII): definitive (autosomal recessive, ClinGen) PMID:3286010 PMID:8652821
